# GOMF_TRANSCRIPTION_COREGULATOR_BINDING

Organism: Mus musculus
Source: MSigDB 2026.2.Mm, GO molecular function

transcription coregulator binding

Members (148):
- Ahr (aryl-hydrocarbon receptor)
- Ar (androgen receptor)
- Atf7 (activating transcription factor 7)
- Atxn3 (ataxin 3)
- Baiap2 (brain-specific angiogenesis inhibitor 1-associated protein 2)
- Bcl6 (B cell leukemia/lymphoma 6)
- Bex1 (brain expressed X-linked 1)
- Bex2 (brain expressed X-linked 2)
- Bsn (bassoon)
- Cbx3 (chromobox 3)
- Ccnt2 (cyclin T2)
- Cdc37 (cell division cycle 37)
- Cdc5l (cell division cycle 5-like)
- Cdc5lrt8 (cell division cycle 5 like, retrotransposed 8)
- Cdc5lrt9 (cell division cycle 5 like, retrotransposed 9)
- Cdk9 (cyclin dependent kinase 9)
- Chd4 (chromodomain helicase DNA binding protein 4)
- Chd6 (chromodomain helicase DNA binding protein 6)
- Cit (citron)
- Cnot2 (CCR4-NOT transcription complex, subunit 2)
- Creb1 (cAMP responsive element binding protein 1)
- Creb3 (cAMP responsive element binding protein 3)
- Crebbp (CREB binding protein)
- Ctbp1 (C-terminal binding protein 1)
- Ctbp2 (C-terminal binding protein 2)
- Ctcf (CCCTC-binding factor)
- Ctnnb1 (catenin beta 1)
- Ctnnbip1 (catenin beta interacting protein 1)
- Eed (embryonic ectoderm development)
- Ehmt1 (euchromatic histone methyltransferase 1)
- Ehmt2 (euchromatic histone lysine N-methyltransferase 2)
- Elob (elongin B)
- Elobl (elongin B-like)
- Eloc (elongin C)
- Eno1 (enolase 1, alpha non-neuron)
- Ep300 (E1A binding protein p300)
- Epas1 (endothelial PAS domain protein 1)
- Esr1 (estrogen receptor 1 (alpha))
- Ets1 (Ets proto-oncogene 1, transcription factor)
- Ezh2 (enhancer of zeste 2 polycomb repressive complex 2 subunit)
- Fam89b (family with sequence similarity 89, member B)
- Flywch1 (FLYWCH-type zinc finger 1)
- Fos (Fos proto-oncogene, AP-1 transcription factor subunit)
- Foxo1 (forkhead box O1)
- Foxo3 (forkhead box O3)
- Foxp1 (forkhead box P1)
- Foxp2 (forkhead box P2)
- Gata1 (GATA binding protein 1)
- Gata2 (GATA binding protein 2)
- Gata3 (GATA binding protein 3)
- Gata4 (GATA binding protein 4)
- Gata6 (GATA binding protein 6)
- Hand1 (heart and neural crest derivatives expressed 1)
- Hand2 (heart and neural crest derivatives expressed 2)
- Hdac1 (histone deacetylase 1)
- Hdac2 (histone deacetylase 2)
- Hdac3 (histone deacetylase 3)
- Hdac5 (histone deacetylase 5)
- Hdac6 (histone deacetylase 6)
- Hdgf (heparin binding growth factor)
- Hes1 (hes family bHLH transcription factor 1)
- Hif1a (hypoxia inducible factor 1, alpha subunit)
- Hmga1 (high mobility group AT-hook 1)
- Hnf1a (HNF1 homeobox A)
- Hnf1b (HNF1 homeobox B)
- Hnf4a (hepatic nuclear factor 4, alpha)
- Jund (jun D proto-oncogene, AP-1 transcription factor subunit)
- Klf4 (Kruppel-like transcription factor 4 (gut))
- Lcor (ligand dependent nuclear receptor corepressor)
- Lef1 (lymphoid enhancer binding factor 1)
- Lhx3 (LIM homeobox protein 3)
- Lmo2 (LIM domain only 2)
- Map3k7 (mitogen-activated protein kinase kinase kinase 7)
- Med1 (mediator complex subunit 1)
- Med25 (mediator complex subunit 25)
- Med6 (mediator complex subunit 6)
- Mtf2 (metal response element binding transcription factor 2)
- Myc (Myc proto-oncogene, bHLH transcription factor)
- Nek6 (NIMA (never in mitosis gene a)-related expressed kinase 6)
- Nfatc1 (nuclear factor of activated T cells, cytoplasmic, calcineurin dependent 1)
- Nfe2l2 (nuclear factor, erythroid derived 2, like 2)
- Nfkb1 (nuclear factor of kappa light polypeptide gene enhancer in B cells 1, p105)
- Nfya (nuclear transcription factor-Y alpha)
- Nhlh2 (nescient helix loop helix 2)
- Nkx2-1 (NK2 homeobox 1)
- Nr1d1 (nuclear receptor subfamily 1, group D, member 1)
- Nr1h4 (nuclear receptor subfamily 1, group H, member 4)
- Nr3c2 (nuclear receptor subfamily 3, group C, member 2)
- Nr4a3 (nuclear receptor subfamily 4, group A, member 3)
- Nr5a1 (nuclear receptor subfamily 5, group A, member 1)
- Nr5a2 (nuclear receptor subfamily 5, group A, member 2)
- Pax3 (paired box 3)
- Pax6 (paired box 6)
- Pbx1 (pre B cell leukemia homeobox 1)
- Pclo (piccolo (presynaptic cytomatrix protein))
- Per1 (period circadian clock 1)
- Per2 (period circadian clock 2)
- Per3 (period circadian clock 3)
- Pgr (progesterone receptor)
- Phf1 (PHD finger protein 1)
- Phf12 (PHD finger protein 12)
- Ppara (peroxisome proliferator activated receptor alpha)
- Ppard (peroxisome proliferator activator receptor delta)
- Pparg (peroxisome proliferator activated receptor gamma)
- Rara (retinoic acid receptor, alpha)
- Rela (Rela proto-oncogene, NFKB subunit)
- Rfx5 (regulatory factor X, 5 (influences HLA class II expression))
- Rora (RAR-related orphan receptor alpha)
- Rorc (RAR-related orphan receptor gamma)
- Rpl23 (ribosomal protein L23)
- Runx1 (runt related transcription factor 1)
- Runx3 (runt related transcription factor 3)
- Rxra (retinoid X receptor alpha)
- Six1 (sine oculis-related homeobox 1)
- Six3 (sine oculis-related homeobox 3)
- Smad3 (SMAD family member 3)
- Smad4 (SMAD family member 4)
- Smarca4 (SWI/SNF related, matrix associated, actin dependent regulator of chromatin, subfamily a, member 4)
- Smarcd3 (SWI/SNF related BAF chromatin remodeling complex subunit D3)
- Sp1 (trans-acting transcription factor 1)
- Srebf1 (sterol regulatory element binding transcription factor 1)
- Stat1 (signal transducer and activator of transcription 1)
- Stat6 (signal transducer and activator of transcription 6)
- Stk36 (serine/threonine kinase 36)
- Suz12 (SUZ12 polycomb repressive complex 2 subunit)
- Tcf7l2 (transcription factor 7 like 2, T cell specific, HMG box)
- Tead2 (TEA domain family member 2)
- Tert (telomerase reverse transcriptase)
- Tfam (transcription factor A, mitochondrial)
- Thap7 (THAP domain containing 7)
- Thrb (thyroid hormone receptor beta)
- Trappc2 (trafficking protein particle complex 2)
- Trerf1 (transcriptional regulating factor 1)
- Trp53 (transformation related protein 53)
- Trp73 (transformation related protein 73)
- Twist1 (twist basic helix-loop-helix transcription factor 1)
- Ube2i (ubiquitin-conjugating enzyme E2I)
- Usp11 (ubiquitin specific peptidase 11)
- Vgll4 (vestigial like family member 4)
- Wiz (widely-interspaced zinc finger motifs)
- Zbtb16 (zinc finger and BTB domain containing 16)
- Zbtb17 (zinc finger and BTB domain containing 17)
- Zbtb49 (zinc finger and BTB domain containing 49)
- Zbtb7a (zinc finger and BTB domain containing 7a)
- Zbtb8a (zinc finger and BTB domain containing 8a)
- Zfp568 (zinc finger protein 568)
- Zfp618 (zinc finger protein 618)
- Zfp644 (zinc finger protein 644)

Exact source: GO:0001221
